# MicroRNA MIR219 family (MIR219)

Organism: Homo sapiens
Source: HGNC gene groups

In molecular biology, the microRNA miR-219 was predicted in vertebrates by conservation between human, mouse and pufferfish and cloned in pufferfish. It was later predicted and confirmed experimentally in Drosophila. Homologs of miR-219 have since been predicted or experimentally confirmed in a wide range of species, including the platyhelminth Schmidtea mediterranea, several arthropod species and a wide range of vertebrates (MIPF0000044). The hairpin precursors (represented here) are predicted based on base pairing and cross-species conservation; their extents are not known. In this case, the mature sequence is excised from the 5' arm of the hairpin.  miR-219 has also been linked with NMDA receptor signalling in humans by targeting CaMKIIγ (a kind of protein kinase dependent to calcium and calmodulin) expression. And it has been suggested that deregulation of this miRNA can lead to the expression of mental disorders such as schizophrenia. miR-219 can also regulate Recent findings show that miR-219 is linked with Tau toxicity, suggesting that miR-219 is involved in neurodegenerative disease, such as Alzheimer's disease, Parkinson's disease etc.

Members (3):
- MIR219A1 (microRNA 219a-1)
- MIR219A2 (microRNA 219a-2)
- MIR219B (microRNA 219b)

Identifier: HGNC group 1710
Parent terms: subgroup of MicroRNAs (MIR)
